# C3orf62

Organism: Homo sapiens
Source: miEAA, miRTarBase mature

microRNAs (40):
hsa-miR-122-5p, hsa-miR-122b-5p, hsa-miR-1270, hsa-miR-143-5p, hsa-miR-1914-5p, hsa-miR-193b-5p, hsa-miR-1976, hsa-miR-3135b, hsa-miR-3170, hsa-miR-3622a-5p, hsa-miR-3652, hsa-miR-3681-5p, hsa-miR-4269, hsa-miR-4279, hsa-miR-4423-5p, hsa-miR-4430, hsa-miR-4438, hsa-miR-4460, hsa-miR-4683, hsa-miR-4722-3p, hsa-miR-4727-3p, hsa-miR-504-3p, hsa-miR-5571-5p, hsa-miR-5698, hsa-miR-620,
hsa-miR-6499-3p, hsa-miR-6501-5p, hsa-miR-660-3p, hsa-miR-6715b-5p, hsa-miR-6727-3p, hsa-miR-6747-3p, hsa-miR-6776-3p, hsa-miR-6788-3p, hsa-miR-6791-3p, hsa-miR-6829-3p, hsa-miR-6849-5p, hsa-miR-6855-5p, hsa-miR-6890-5p, hsa-miR-7151-3p, hsa-miR-744-3p
